GO0031647 regulation of protein stability
Mus musculus, miEAA, miRWalk GO mature

microRNAs (40):
mmu-miR-21a-5p, mmu-miR-34b-5p, mmu-miR-449a-5p, mmu-miR-20a-5p, mmu-miR-216a-5p, mmu-miR-214-3p, mmu-miR-149-5p, mmu-miR-31-5p, mmu-miR-30e-5p, mmu-miR-301b-3p, mmu-miR-34a-5p, mmu-miR-223-3p, mmu-miR-15a-5p, mmu-miR-210-3p, mmu-miR-26a-5p, mmu-miR-1a-3p, mmu-miR-340-5p, mmu-miR-19b-3p, mmu-miR-758-3p, mmu-miR-9-5p, mmu-miR-7b-5p, mmu-miR-34c-5p, mmu-miR-16-5p, mmu-miR-205-5p, mmu-miR-181a-5p,
mmu-miR-195a-5p, mmu-miR-122-5p, mmu-miR-425-5p, mmu-miR-133a-3p, mmu-miR-181a-1-3p, mmu-miR-17-5p, mmu-miR-486a-5p, mmu-miR-217-5p, mmu-miR-324-3p, mmu-miR-362-5p, mmu-miR-503-5p, mmu-miR-18a-5p, mmu-miR-541-5p, mmu-miR-497a-5p, mmu-miR-124-3p
